# Increased megakaryocyte count

Organism: Homo sapiens
Source: DisGeNET, all sources
Class: Finding

Score 0.1 to 0.3 (7):
- CALR (calreticulin)
- JAK2 (Janus kinase 2)
- MPL (MPL proto-oncogene, thrombopoietin receptor)
- TP53 (tumor protein p53)
- SH2B3 (SH2B adaptor protein 3)
- SF3B1 (splicing factor 3b subunit 1)
- TET2 (tet methylcytosine dioxygenase 2)

UMLS: C4025187
